GO term: nucleotidyltransferase activity
Species: Candida parapsilosis CDC317
Database: Gene Ontology annotations
Description: Catalysis of the transfer of a nucleotidyl group from one compound (donor) to another (acceptor).
Identifier: GO:0016779
Parent terms: is a transferase activity, transferring phosphorus-containing groups
Child terms with annotated genes: DNA polymerase activity (1); adenylyltransferase activity (2); uridylyltransferase activity (1); RNA polymerase activity (22)
Aspect: molecular function
Evidence codes: IEA electronic annotation

Genes annotated directly: enables, IEA (5):
- CPAR2_800370 (nicotinamide-nucleotide adenylyltransferase)
- CPAR2_107770 (non-canonical poly(A) polymerase)
- PAP1 (polynucleotide adenylyltransferase)
- CPAR2_202640 (nicotinamide-nucleotide adenylyltransferase)
- CPAR2_400010 (tRNA adenylyltransferase)

Further genes annotated to more specific terms (25):
CPAR2_107870, CPAR2_401530, RPB11, TERT, RPA12, RPO26, CPAR2_406490, CPAR2_110260, CPAR2_204540, CPAR2_502440, RPA135, GLK1, RPC11, CPAR2_109360, CPAR2_301200, CPAR2_500440, RPB4, APA2, CPAR2_201310, RPB8, RPO21, RPC40, RPA190, UAP1, RPC19
